Transcription factor: JUN (Jun proto-oncogene, AP-1 transcription factor subunit) (part 3 of 11)
Species: Homo sapiens
Database: UniBind robust binding sites
Method: ChIP-seq peaks with a well-placed motif match, within 1000 bases of a transcription start site; from most of the collection's experiments

Genes with a site, most supported first, continued:
AC022613.2, AC013356.3, ENSG00000251161, TMEM87A, GANC, ZNF106, UBR1, CTDSPL2, B2M, PATL2, GATM, AC025580.3, CLPX, DENND4A, RAB11A, SMAD6, KIF23-AS1, LARP6, UBL7, UBL7-DT, MORF4L1, ZFAND6, TLNRD1, ENSG00000277782, ENSG00000176700,
MRPS11, MRPL46, LINC01585, MRPS34, EME2, RNPS1, LOC105371062, DNAJA3, NSMCE1, NSMCE1-DT, NUPR1, ATXN2L, AC145285.3, SLC7A5P1, ENSG00000288632, ENSG00000280211, ZNF629, RSPRY1, CNOT1, FBXL9P, TMEM208, PSKH1, PDPR, VAC14, LINC01227,
ATMIN, ENSG00000260213, HSBP1, ENSG00000288849, GALNS, TRAPPC2L, VPS53, TSR1, ENSG00000289388, GABARAP, ENSG00000279641, NEURL4, AC113189.1, ENSG00000288748, ENSG00000288929, ALKBH5, ALDH3A2, RNF135, SLFN5, AC022916.1, ACACA, SOCS7, ERBB2, PGAP3, CASC3,
RAB5C, ENSG00000267261, TMEM106A, TMEM101, FZD2, SNX11, HLF, PRR11, SKA2, RNFT1, RNFT1-DT, LOC107985020, TANC2, TEX2, ENSG00000264057, AMZ2, AC064805.1, JMJD6, METTL23, ENGASE, AC139530.1, ENSG00000262660, MRPL12, FN3KRP, PTPN2,
ZSCAN30, AC011815.1, CXXC1, RAB27B, PIGN, PHLPP1, BSG, ENSG00000267751, ENSG00000288704, RNU6-993P, C3, GPR108, ZNF414, ILF3, ZNF823, ZNF433-AS1, TECR, BRD4, SMIM7, ENSG00000268790, ATP13A1, AC010504.1, ENSG00000267375, FBXO27, ZNF180,
KPTN, ENSG00000268061, ZNF432, AC011468.5, PPP1R12C, AC010327.8, DNAAF3-AS1, ZNF865, ZNF581, ZNF587, PDIA6, WDR35, WDR35-DT, NCOA1, PPP1CB, LOC100505774, NDUFAF7, CEBPZ, ENSG00000273106, ENSG00000285542, PSME4, EML6, UGP2, ENSG00000289943, SERTAD2,
SLC1A4, RN7SL635P, ETAA1, LINC01829, PCBP1, ENSG00000235035, AUP1, HTRA2, GCFC2, AC005034.6, VAMP8, ENSG00000204685, CIAO1, UXS1, PAX8-AS1, ENSG00000226856, LOC124907880, LINC01823, AMMECR1L, CWC22, WDR75, ENSG00000288866, AC006460.1, DNAH7, STK17B,
GTF3C3, HSPE1, NOP58, CCNYL1, KANSL1L, AC006994.2, PTPRN, INHA, STK11IP, AGFG1, MIR5703, ENSG00000289018, COPS8, COPS8-DT, SCLY, ANKMY1, LINC01433, SNAP25, LOC128706665, ZNF133, NXT1, SCAND1, DSN1, SDC4, FAM217B,
ENSG00000288555, ADAMTS1, SON, MORC3, AP000692.2, HLCS, VPS26C, AP001412.1, ETS2, NDUFV3, ENSG00000289546, CFAP410, AP001062.2, DIP2A, ENSG00000289421, ENSG00000260924, ENSG00000289481, ENSG00000289564, TFIP11, TFIP11-DT, ENSG00000289489, ENSG00000261202, TOB2, ENSG00000289841, RRP7A,
BRD1, NCAPH2, LMF2, ITPR1-DT, TADA3, ARPC4, ARPC4-TTLL3, RAF1, ENSG00000290072, MRPS25, NEK10, AZI2, ZCWPW2, GLB1, TMPPE, CCRL2, CCR5AS, MAP4, ABHD14B, SELENOK, ENSG00000289063, ADAMTS9-AS2, NFKBIZ, CCDC80, GOLGB1,
ENSG00000288868, ENSG00000288769, CDV3, ESYT3, WWTR1-AS1, RNF13, PSMD2, EPHB3, LIPH, ACAP2, UVSSA, LYAR, ZBTB49, ENSG00000289865, BOD1L1, MIR5091, DHX15, RPL37P14, ENSG00000283156, ENSG00000290817, PAICS, PPAT, YTHDC1, UGT2B7, BMP2K-DT,
LIN54, RAP1GDS1, ENSG00000289532, ENSG00000214559, NFKB1, ENSG00000248740, GAR1, GAR1-DT, FAM241A, ANXA5, BBS7, BBS7-DT, PLK4, NOCT, SLC10A7, ENSG00000288998, HMGB2, MARCHF6, ENSG00000250106, EGFLAM-AS5, ENSG00000250961, ENSG00000248288, ZFYVE16, ENSG00000289317, ST13P12,
ARRDC3-AS1, LNPEP, AC009126.1, SLC25A46, NREP, FEM1C, COMMD10, ENSG00000271918, HSD17B4, BRD8, KIF20A, ENSG00000280987, SNHG4, MIR6831, KCTD16, CNOT8, THG1L, PWWP2A, PANK3, ATP6V0E1, FGFR4, DBN1, SQSTM1, MGAT1, PRP4K,
AL138831.1, H2BC6, ENSG00000283064, RPP21, ATAT1, GTF2H4, ENSG00000288473, CSNK2B, HCG25, SNRPC, MRPL2, KLC4, VEGFA, TNFRSF21, PNISR, ENSG00000228506, ASCC3, ENSG00000260000, PRDM1, RNU6-117P, GJA1, ECHDC1, MAP7, SASH1, ZBTB2,
TFB1M, SYNJ2, IGF2R, AL445307.1, ADAP1, EIF3B, LINC02889, IL6-AS1, MALSU1, HOXA1, ENSG00000276528, HIBADH, ZNF713, ENSG00000249773, PSPH, SBDSP1, BAZ1B, RFC2, LOC100420647, PTCD1, ZNF655, ENSG00000272647, LRCH4, FBXO24, PRKRIP1,
POLR2J3-UPK3BL2, POLR2J3, NAMPT, NAMPT-AS1, BCAP29, AC004839.2, BPGM, TPK1, EZH2, ZNF862, EN2, EN2-DT, RNF32-DT, RNF32, TDRP, LONRF1, ENSG00000289145, POLR3D, MIR320A, NRG1, AC087623.3, ADAM9, TM2D2, ASPH, RPL7,
FLJ46284, RAD54B, CFAP418, CFAP418-AS1, RPL5P24, NUDCD1, ENY2, DSCC1, ENSG00000253111, MIR1207, RCL1, BNC2-AS1, SAXO1, RRAGA, ACER2, KLHL9, TOPORS, ENSG00000288684, AQP3, DNAI1, FAM219A, GALT, ENSG00000258728, TLN1, DCAF10,
SLC25A51, GCNT1, CEP78, ENSG00000289440, TLE4, FRMD3, NAA35, SNX30-DT, AL157829.1, CNTRL, SPTAN1, AL391056.2, ENSG00000288956, ENSG00000238058, ENSG00000148362, ARRDC1, ENSG00000283411, ENSG00000169084, ZBED1, AC003685.1, CLTRN, ENSG00000285602, CA5BP1, RPS6KA3, SAT1,
LOC127933115, DYNLT3, ATP6AP2, ZNF41, ENSG00000196741, PIM2, TIMM8A, TCEAL8, TCEAL9, MORF4L2, ENSG00000231154, STAG2, AIFM1, AL139234.1, ZNF449, ZNF75D, FHL1, SLC6A8, SDF4, B3GALT6, DNAJC11, MTOR, ENSG00000235084, ENSG00000237301, RNU1-2,
HP1BP3, ZNF436-AS1, RPL11, PITHD1, ELOA-AS1, SYF2, AL031432.4, MED18, RCC1, PTPRU, KHDRBS1, TMEM39B, AL445248.1, HDAC1, RNF19B, NDUFS5, CAP1, C1orf50, ENSG00000283580, ST3GAL3, ENSG00000236200, NASP, ENSG00000289407, PIK3R3, EFCAB14-AS1,
GNG12, DEPDC1, DEPDC1-AS1, ZRANB2, PIGK, ENSG00000289212, FUBP1, DIPK1A, DNTTIP2, RTCA, ENSG00000224616, SLC30A7, TMEM167B, TMEM167B-DT, SLC16A4, TMIGD3, WNT2B, DCLRE1B, AP4B1, LOC124904634, RNVU1-7, RNVU1-27, MIR4257, EFNA1, DAP3,
YY1AP1, ARHGEF2, DCAF8-DT, DCAF8, COPA, NCSTN, FCRLB, LOC127814295, MPC2, DCAF6, AL031726.2, KIFAP3, COP1, ENSG00000236021, RAB29, AC119673.1, IKBKE, LYPLAL1, DISP1, DEGS1, LBR, CCSAP, TAF5L, ZNF692, ZNF692-DT,
NET1, LINC00707, ENSG00000236420, SEPHS1, ENSG00000289585, SUV39H2, ENSG00000272853, SKIDA1, PRTFDC1, ENSG00000285859, THNSL1, LOC124902403, RN7SL241P, CCDC7, ENSG00000286409, AL353801.3, PCBD1, SLC29A3, AC010997.3, FAS, HECTD2, AVPI1, SLF2, AL138762.1, ADD3-AS1,
SMNDC1, GRK5, RGS10, SLC25A22, PNPLA2, KCNQ1OT1, KCNQ1-AS1, STIM1-AS1, MIR4687, LINC02547, ENSG00000256206, ENSG00000255270, FANCF, DNAJC24, MIR3973, COMMD9, SLC35C1, ZNF408, ARHGAP1, ENSG00000254780, MIR3161, FAM111A, ENSG00000256196, PCNX3, SIPA1,
LRFN4, POLD4, PPFIA1, ENSG00000289074, FAM86C1P, ENSG00000291186, USP35, KCTD21, ENSG00000287245, ENSG00000254678, BCL9L, AP001977.1, WNK1, C3AR1, MANSC1, GXYLT1, PRICKLE1, PRKAG1, KMT2D, PCBP2, SCAT2, RAB5B, ENSG00000278400, GIHCG, GLIPR1L2,
ZDHHC17, EEA1, AC138123.1, PGAM1P5, TMEM263, TMEM263-DT, DYNLL1, VPS33A, ENSG00000256861, ABCB9, ZNF84, ZNF84-DT, RN7SKP2, WDFY2, CCDC70, MRPS31P5, ARHGEF7, HEATR5A, HEATR5A-DT, AL352984.1, RALGAPA1, BRMS1L, AL162311.3, MIA2, PRPF39,
PRPF39-DT, FRMD6, GCH1, AP5M1, EXOC5, ACTR10, SGPP1, HSPA2, ENSG00000258623, PSEN1, ADCK1, SEL1L, SNORD114-28, SNORD114-27, XRCC3, PACS2, SNRPN, GABRB3, NOP10, NUTM1, ENSG00000261635, LINC01852, TSLIG3B, C15orf62, LOC105376713,
SERF2, LOC124900354, DUT, DUT-AS1, USP8, AP4E1, SLTM, RAB8B, PDCD7, MAP2K5, KIF23, RPLP1, STRA6, ENSG00000279235, CPEB1, AC115102.1, ENSG00000258754, LYSMD4, ENSG00000261691, METTL26, ZNF598, TRAF7, SNORD60, SNHG19, ENSG00000281010,
ENSG00000260778, PKMYT1, ENSG00000262097, PARN, ENSG00000261045, TUFM, ITGAX, PHKB, ITFG1, ARL2BP, GINS3, AC009118.2, NFATC3, MON1B, CMIP, CLMB, ACSF3, FANCA, ENO3, DERL2, MIS12, ASGR1, PLSCR3, SENP3, MIR548H3,
ENSG00000280198, ATPAF2, SMCR8, TOP3A, AC124066.1, TMEM11, TMEM11-DT, TAOK1, AC068025.1, MIR4523, GOSR1, AC003101.2, ZNF207, MIR632, AC019349.1, NKIRAS2, ENSG00000267658, HSD17B1-AS1, VPS25, ENSG00000267340, DHX8, LSM12, G6PC3, SPAG9, MBTD1,
DYNLL2, DYNLL2-DT, GDPD1, INTS2, SMARCD2, PRCD, ENSG00000263063, USP14, TYMS, ENSG00000176912, AP001178.1, ENOSF1, AP000894.4, PSMG2, ESCO1, RBBP8, TAF4B, MRO, POLI, ENSG00000277324, RELCH, AC027575.2, CTDP1, CTDP1-DT, AC068473.5,
AC021594.2, C19orf25, MIR6791, TRIP10, STXBP2, AC008763.1, ILF3-DT, ENSG00000286098, IER2, ENSG00000267582, MIR639, ANO8, CEBPG, ACTN4, ZNF546, TMEM91, CIC, SMG9, TRAPPC6A, BLOC1S3, DMPK, DBP, HSD17B14, AC026803.1, ENSG00000267685,
PRRG2, NOSIP, KLKP1, ZNF175, ZNF613, PPP6R1, BRSK1, ZNF444, ZNF837, RPL23AP79, ADI1, LOC124907725, LOC105373418, HPCAL1, AC092687.2, MIR3681HG, DDX1, LAPTM4A, EFR3B, HADHA, HADHB, SELENOI, PPM1G, LRPPRC, ENSG00000288707,
MSH6, CCT4, PCYOX1, DYSF, CCT7, DCTN1, PCGF1, RETSAT, ELMOD3, GGCX, STARD7, NCAPH, ANKRD36, PDCL3, MIR4435-2, MIR4435-2HG, TMEM37, RND3, NMI, NR4A2, AC019197.1, DLX1, ENSG00000232788, CHROMR, SESTD1,
NCKAP1, MOB4, C2orf69, LOC101927687, CYP20A1, ENSG00000289294, RNU6-474P, FZD5, PNKD, TTLL4, TUBA4B, TUBA4A, DNPEP, AC009955.2, WDFY1, ENSG00000286239, ENSG00000230385, NUCLEOLIN, HJURP, RAB17, RAB17-DT, ENSG00000256566, ADISSP, AL121890.5, TMEM230,
FERMT1, TMX4, ENSG00000229766, LOC284788, APMAP, AL035661.2, AL121583.1, ASXL1, NOL4L, CBFA2T2, RALY, RALY-AS1, ROMO1, NFS1, PHF20, TTI1, RPRD1B, TOP1, ENSG00000289895, UBE2V1, DPM1, MOCS3, RAB22A, ENSG00000291067, DNAJC5,
LINC01426, DYRK1A, SH3BGR, PTTG1IP, ENSG00000288885, SPATC1L, ENSG00000228404, DGCR8, KLHL22, LZTR1, AC002470.1, UBE2L3, C1QTNF6, TRIOBP, MIR1281, PHF5A, TTLL1, TRMU, RPUSD3, PPARG, TBC1D5, DYNC1LI1, GORASP1, TTC21A, DALRD3,
NICN1, APEH, IFRD2, RASSF1, RASSF1-AS1, DCAF1, ACY1, TWF2, PSMD6, RN7SL418P, FOXP1, LOC124906343, TBC1D23, NXPE3, AC093010.2, B4GALT4, RABL3, GTF2E1, EAF2, IQCB1, MYLK, CHCHD6, RUVBL1, ISY1, ISY1-RAB43,
ENSG00000288996, TMCC1-DT, MRPL3, LOC105374114, UBA5, RASA2, GK5, ATR, TRPC1, AC072028.1, ENSG00000289086, AC117394.2, IFT80, PDCD10, SERPINI1, LOC107986163, ENSG00000288576, ENSG00000289331, ENSG00000290021, ENSG00000289385, NAA50P2, RPL35A, CTBP1, MAEA, TBC1D14,
CLNK, FBXL5, SCFD2, CLOCK, CEP135, UBA6, UBA6-DT, GRSF1, ANKRD17-DT, PAQR3, ENSG00000249307, PPM1K, PPM1K-DT, PPP3CA, PPP3CA-DT, AF213884.3, TET2, HADH, METTL14, METTL14-DT, ANKRD50, LARP1B, TMEM184C, ENSG00000251298, NR3C2,
PPID, ENSG00000288728, SAP30-DT, AC012055.1, SPCS3, SPCS3-AS1, ENSG00000289149, ENSG00000221990, ZNF622, ENSG00000289112, C5orf22, DROSHA, ENSG00000188850, CCNH, ENSG00000285190, AC025766.1, RGMB, RGMB-AS1, CHD1, LOC100289230, FBXL17, ENSG00000286503, FER, ZCCHC10, ENSG00000287054,
DDX46, ENSG00000289267, HSPA9, EIF4EBP3, CD14, DIAPH1, SPINK13, FAXDC2, AC008703.1, HMMR, NUDCD2, RPL26L1, RPL26L1-AS1, LINC01485, FOXC1, SERPINB1, SSR1, ENSG00000230570, EEF1E1, LOC105374910, ENSG00000265818, ENSG00000145979, ENSG00000289257, LINC02980, H2AC10P,
H2BC10, ENSG00000290789, LINC00240, H4C12, MRPS18B, PPP1R10, MSH5, MSH5-SAPCD1, CFB, FKBPL, ENSG00000289975, UQCC2, MTCH1, UBR2, LRRC73, LOC105375070, SMAP1, SNHG5, SESN1, REV3L, TRAF3IP2-AS1, LINC02518, SMPDL3A, MTCL3, ENSG00000255330,
CCN2, LINC03002, LOC124901408, ARFGEF3, HEBP2, ENSG00000215878, ZC3H12D, GINM1, SCAF8, TMEM181, MAP3K4, MAP3K4-AS1, WDR27, C6orf120, ENSG00000285733, DNAAF5, C1GALT1, TOMM7, ENSG00000230658, HOXA5, SCRN1, GGCT, RP9, COA1, ZMIZ2,
RABGEF1P1, LAT2, RSBN1L, MAGI2-AS3, DMTF1, DBF4, SLC25A40, AC000065.2, ZSCAN25, SPACDR, PCOLCE-AS1, SRRT, PLOD3, ZNHIT1, FBXL13, ENSG00000235354, CCDC71L, SMIM30, ENSG00000289630, SND1, ENSG00000240790, CPA4, MEST, TMEM140, AC083862.3,
CNOT4, ENSG00000289600, AC083880.1, FASTK, AGAP3, SMARCD3, AC005486.1, CLN8, CLN8-AS1, KBTBD11-OT1, AC079200.1, LOC101929269, FGL1, AC105206.1, EPHX2, SCARA5, LOC101929470, LEPROTL1, ENSG00000289334, UBXN8, EIF4EBP1, GINS4, POLB, THAP1, ENSG00000286837,
FNTA, ENSG00000290028, LINC02984, LOC105375840, STAU2, ELOC, TPD52, VIRMA, VIRMA-DT, RAD21, RAD21-AS1, MIR3610, EXT1, HSF1, ARHGAP39, LINC02851, LOC100130801, AL391834.3, VCP, CREB3, MIR6853, TOMM5, ENSG00000256966, PABIR1, AGTPBP1,
AL161447.2, SLC71A2, PCAT7, ENSG00000158169, SLC71A3P, SUSD1, KIAA1958, ENSG00000230185, RN7SL30P, AL356309.2, ZNF79, LCN2, LOC101929270, FIBCD1, TTF1, GTF3C4, DDX31, PMPCA, ENTR1, SNHG7, AJM1, NRARP, OFD1, TRAPPC2, TXLNG,
CXorf58, APOO, ENSG00000288759, AR, NONO, ARMCX5, ARMCX5-GPRASP2, ENSG00000223546, ENSG00000289923, MIR3978, UPF3B, ZNF280C, HTATSF1, EOLA1, ENSG00000241489, EOLA1-DT, VMA21, AF274853.1, TREX2, HAUS7, DVL1, AURKAIP1, GNB1-DT, RPL22, RNF207,
ENSG00000226944, THAP3, CENPS, CENPS-CORT, AL139424.1, VPS13D, PRDM2, CASP9, ZBTB17, SZRD1, ENSG00000290851, LOC107985101, LOC105376805, OTUD3, ZBTB40, HMGCL, FUCA1, RSRP1, AL031432.3, SESN2, RN7SL371P, ENSG00000235549, CDC20, CDC20-DT, RPS8,
AL592166.1, SNORD55, HECTD3, NSUN4, TAL1, ENSG00000290102, AL445685.1, ENSG00000285839, BTF3L4, COA7, ENSG00000233664, ZYG11A, CZIB, CZIB-DT, YIPF1, DHCR24, ENSG00000233203, AC096536.2, LINC01767, HSD52, FGGY, NFIA, CACHD1, PDE4B, MIER1,
GADD45A, PRKACB, SAMD13, RPL5, ENSG00000289544, ENSG00000223745, PALMD, SLC16A1, LRIG2, VANGL1, PHGDH, RNVU1-26, PEX11B, GNRHR2, HJV, LOC124904613, RNVU1-3, H2AC20, RNU2-17P, GOLPH3L, RPS27AP6, SNX27, AL589765.7, MRPL9, OAZ3,
C1orf226, RGS5, AL356441.1, RNASEL, SWT1, TRMT1L, IVNS1ABP, CSRP1-AS1, NAV1, ARL8A, SNRPE, MAPKAPK2, HHAT, LYPLAL1-DT, BPNT1, DNAH14, COQ8A, URB2, ENSG00000289882, AKR1E2, RBM17, PFKFB3-AS1, ENSG00000228027, SEC61A2, ENSG00000237797,
PARD3, ZNF487, MARCHF8, AC245041.2, SGMS1, AL589794.2, SAR1A, DDIT4, AL844892.2, ATAD1, CFL1P1, MYOF, GBF1, C10orf95-AS1, C10orf95, PCGF6, CALHM3, ENSG00000233547, BUB3, DOCK1, AP006621.4, EIF4G2, LOC101928053, MICAL2, HSD17B12,
AMBRA1, SLC39A13-AS1, ZDHHC5, MED19, TMX2, TMX2-CTNND1, RPS2P37, MTA2, EML3, ROM1, STX5, STX5-DT, TEX54, MIR7155, SF1, ENSG00000269038, SAC3D1, MAP3K11, RNASEH2C, ENSG00000254762, SYT12, ENSG00000260877, ENSG00000255606, NUMA1, LRRC51,
LRTOMT, ENSG00000285693, LIPT2, NARS2, ENSG00000254699, MMP10, FDX1, PPP2R1B, VPS11, LOC124902769, NLRX1, SC5D, MIRLET7A2, AP001970.1, FYRD1, CDON, TULP3, TIGAR, C1RL, C1RL-AS1, RECQL, GOLT1B, DNAI7, ETFRF1, AC009509.2,
CAPRIN2, AC121338.1, PFKM, CACNB3, DNAJC22, COX14, AC074032.1, RNU6-1273P, POU6F1, ORMDL2, SARNP, DNAJC14, TMEM198B, SNORD59A, RXYLT1, RASSF3, TBC1D30, GLIPR1, ENSG00000258179, NFYB, TCHP, GIT2, RAD9B, ENSG00000278993, TCTN1,
BRAP, ACAD10, RPL6, POP5, SPPL3, CAMKK2, TMEM120B, ENSG00000280138, SBNO1, SBNO1-AS1, MIR8072, SLC15A4, RAN, AC137590.2, AC138466.1, LINC02361, PSPC1, TNFRSF19, POMP, ENSG00000289569, SLC46A3, USPL1, STARD13, ENSG00000226519, COG3,
LCP1, AL161421.1, ENSG00000275559, ENSG00000276089, TBC1D4, ENSG00000261553, CLN5, ENSG00000283208, ENSG00000289594, AL353704.1, METTL17, AJUBA, PABPN1, PCK2, DCAF11, G2E3, AL136298.1, AL121790.2, NEMF, RN7SKP193, CCDC198, ARID4A, PSMA3-AS1, SIX4, WDR89,
LOC105370532, CHURC1-FNTB, CHURC1, RDH11, ENSG00000289626, SIPA1L1, ENSG00000133961, DNAL1, ACYP1, JDP2, ENSG00000259319, TTLL5, ERG28, IFT43, ENSG00000287663, GPR68, LYSET, MOAP1, ENSG00000259066, DDX24, IFI27L1, COA8, ENSG00000256500, ZFYVE21, TUBGCP5,
FMN1, ACTC1, GJD2-DT, ENSG00000259380, RAD51, RAD51-AS1, TYRO3, EHD4, PLA2G4E-AS1, CCNDBP1, LOC124903478, DUOXA1, CYP19A1, LYSMD2, MYO5A, ENSG00000280362, ICE2, RORA-AS1, PARP16, HACD3, C15orf61, IQCH-AS1, CLN6, MYO9A, SENP8,
IMP3, ENSG00000187812, ENSG00000291009, ETFA, CHRNA5, SNHG21, AC105339.6, RAMAC, BTBD1, MIR4515, MAN2A2, AC012409.4, TTC23, MPG, NPRL3, HAGH, FAHD1, ZNF213, ZNF213-AS1, CREBBP, LINC01569, USP7, ATF7IP2, RSL1D1, ENSG00000263307,
UBFD1, EARS2, AC133552.5, IL4R, AC106739.1, NPIPB8, SPNS1, ENSG00000261067, ENSG00000205534, ENSG00000279583, ENSG00000238045, ZNF747, ZNF747-DT, ENSG00000261459, FBXL19, FBXL19-AS1, ZNF646, CFAP263, ZDHHC1, PSMB10, AC020978.4, SNTB2, PDF, ENSG00000279123, C16orf95,
C16orf95-DT, VPS9D1-AS1, MIR6864, SOX15, PER1, ENSG00000263620, MIR1288, FLCN, ENSG00000264187, RASD1, MIEF2, FOXO3B, ZNF286B, PRPSAP2, AC068418.1, BLTP2, RPL23A, TEFM, NLE1, TAF15, AC015849.2, ARHGAP23, PIP4K2B, PNMT, WIPF2,
TUBG1, RETREG3, PLEKHH3, AARSD1, ARL4D, CCDC43, ENSG00000279879, NMT1, DCAKD, ABI3, GNGT2, TSPOAP1-AS1, SEPTIN4, ENSG00000291117, LRRC37A3, AC005332.1, ABCA5, ACOX1, TEN1, TEN1-CDK3, ENDOV, RNF213-AS1, TSPAN10, NAPG, AC090912.1,
MIR4741, RMP24, ENSG00000278986, MEX3C, ATP8B1-AS1, CYB5A, AC090398.2, ZNF407, ZNF407-AS1, MADCAM1, MKNK2, NCLN, MAP2K2, YJU2, ENSG00000280247, NDUFA11, ENSG00000267740, ADAMTS10, ZNF561-AS1, DNM2, MIR638, SWSAP1, AC024575.1, DHPS, ENSG00000285589,
TRIR, RNASEH2A, DNASE2, AC020934.2, SLC35E1, LOC105372295, AC010463.3, CEBPA, CEBPA-DT, PEPD, ENSG00000288942, ENSG00000288731, ENSG00000289246, LIN37, AC092295.1, ZNF260, DEDD2, ZNF575, ZNF428, ZNF45, ZNF230, ZNF230-DT, ZNF222, ENSG00000267022, ENSG00000267144,
TOMM40, ENSG00000267282, ENSG00000267348, IGFL4, GRWD1, LMTK3, C19orf48P, CTU1, RPS9, AC245052.1, RPL28, SBK3, ERVK3-1, ZSCAN22, LOC105372480, ZNF497, ENSG00000268230, ENSG00000269054, ZNF584, ENSG00000232098, MZF1, ACP1, ENSG00000290112, ENSG00000235911, ITSN2,
CENPO, PTRHD1, AGBL5, ENSG00000119812, SULT6B1, CEBPZOS, LINC02613, VRK2, AC068193.1, REL, REL-DT, PUS10, PEX13, USP34, USP34-DT, XPO1, ANTXR1, LINC01816, RNU6-105P, SFXN5, RNF181, ENSG00000288858, POLR1A, PTCD3, CYTOR,
ENSG00000284879, ZNF514, ZNF2, ENSG00000289685, ENSG00000291176, SNRNP200, UNC50, COA5, ENSG00000278962, ENSG00000231747, NIFK, VMA22, IMP4, SMPD4BP, MZT2A, RAB3GAP1, WDSUB1, MIR4785, ATP5MC3, AC005540.1, TRAK2, PLEKHM3, ABCA12, LINC01963, AAMP,
ANKZF1, ATG9A, SERPINE2, AC062015.1, TM4SF20, LINC00471, GIGYF2, HDAC4, HDAC4-AS1, SEPTIN2, STK25, DTYMK, AL034548.1, ENSG00000241690, C20orf141, RRBP1, SMIM26, ENSG00000284776, ITCH, ENSG00000289720, ENSG00000231034, DBNDD2, ZSWIM1, TP53RK, ENSG00000271784,
SNAI1, RAE1, LOC105372703, ATP5PF, GABPA, DONSON, ATP5PO, LOC124905013, SETD4, BRWD1, ENSG00000255568, ENSG00000289009, C21orf58, TRMT2A, RANBP1, IGLV3-22, BCR, BCRP8, SMARCB1, GAS2L1, SF3A1, CCDC157, RNF185, MIR3928, DRG1,
RBFOX2, AL022313.2, TXN2, ENSG00000100101, NOL12, L3MBTL2, DESI1, XRCC6, KIAA0930, BHLHE40-AS1, TAMM41, MKRN2, HACL1, CNOT10, ZNF619, ULK4, SNRK, LIMD1, FYCO1, ENSG00000288717, LINC02009, ALS2CL, NBEAL2, SCAP, ENSG00000164053,
AC134772.1, NCKIPSD, QRICH1, ENSG00000290315, USP19, IP6K1, MIR5787, PARP3, NISCH, DENND6A, DENND6A-DT, FLNB, SCAANT1, CGGBP1, PROS1, AC129803.1, NIT2, CEP97, RDUR, GTPBP8, AC074044.1, COX17, GATA2, HMCES, AC137695.3,
MBD4, IFT122, NUDT16-DT, AC096992.2, DZIP1L, AC117383.1, TFDP2, GPR87, RAP2B, TIPARP, LINC02029, MFSD1, AC080013.5, SMC4, SEC62, FHL1P1, SKIL, ECT2, TBL1XR1, ACTL6A, MAGEF1, LPP, CCDC50, LRRC15, SDHAP2,
ENSG00000260261, ZNF718, NEUID, RNF4, AC097382.3, AC095057.2, GUF1, DCUN1D4, CHIC2, SLC4A4, CXCL3, ARHGAP24, STPG2, PRDM5, ENSG00000251526, PSME2P3, TMEM192, AADAT, SLC9A3-OT1, ENSG00000225138, ZFR, ENSG00000250629, ENSG00000249069, ENSG00000280159, SETD9,
AC008937.1, PDE4D-AS1, MAP1B, ENSG00000285804, FCHO2, ENSG00000272081, CERT1, POLK, RFESD, MACIR, SRP19, REEP5, DTWD2, LYRM7, CAMLG, C5orf24, PKD2L2, ENSG00000250159, ECSCR, ENSG00000279686, RELL2, NR3C1, ADRB2, ENSG00000254186, ENSG00000288615,
ENSG00000253348, UBTD2, STC2, MXD3, CLK4, RACK1, PSMG4, ECI2, ECI2-DT, AL136309.4, HIVEP1, ATXN1, ENSG00000229931, FAM8A1, ENSG00000286885, ID4, H3C2, H2BC5, ENSG00000289117, LOC105374988, ENSG00000287966, ENSG00000290009, ZNF391, ZKSCAN3, LINC00533,
ENSG00000270604, DDX39B, DDX39B-AS1, NFKBIL1, ATP6V1G2, LSM2, PPT2, PPT2-EGFL8, LOC100507547, ENSG00000285085, ZBTB22, SRPK1, STK38, MDFI, SUPT3H, PAQR8, FBXO9, LOC128031835, LMBRD1, SLC17A5, SENP6, CYB5R4, CEP57L1, CD164, AL359711.2,
GTF3C6, ENSG00000228624, ENSG00000218180, SERINC1, ENSG00000279114, TPD52L1, AKAP7, LINC02539, FUCA2, LATS1, MTHFD1L, TMEM242, ENSG00000271040, ENSG00000287656, LINC03014, LINC03015, GET4, PSMG3, PSMG3-AS1, CHST12, BRAT1, USP42, ANKMY2, SNX13, ENSG00000279048,
ENSG00000286703, CCDC126, SNX10-AS1, MTURN, LOC105375216, MPLKIP, SUGCT, AC099681.2, CCT6P1, CCT6A2P, GUSB, ENSG00000289015, HIP1, APTR, GNAI1, DMTF1-AS1, CYP51A1, CYP51A1-AS1, FAM133B, SLC25A13, MCM7, AP4M1, POP7, MIR4653, ALKBH4,
LRWD1, MIR5090, DNAJC2, AC004917.1, TNPO3, TPI1P2, RNU6-1272P, UBN2, PARP12, MRPS33, LOC728743, ABCB8, UBE3C, MTUS1, LOC124900256, ENTPD4, ENSG00000253390, SPIDR, AC013701.2, PCMTD1, TGS1, TMEM68, MIR4470, ARMC1, MTFR1,
C8orf44, AC111149.2, PKIA, RMDN1, TMEM64, RBM12B, RBM12B-DT, RBM12B-AS1, OSR2, AC016877.3, ENSG00000253320, AC037486.1, AC135166.1, KHDRBS3, ENSG00000255050, BOP1, DGAT1, KANK1-AS1, DMAC1, AL451137.2, IFT74-AS1, AL589642.2, RPP25L, FANCG, ZBTB5,
LOC107984035, PCSK5, RFK, BICD2, AL807757.2, TMEM268, TRIM32, ASTN2, NR6A1, MIR3960, MIR2861, CIZ1, TRUB2, COQ4, DYNC2I2, CRAT, EXOSC2, RAPGEF1, MED27, MED22, RABL6, CCDC183-AS1, CLCN4, CASK, SLC9A7,
ZNF81, RBM3, AC115618.1, WAS, OTUD5, PPP1R3F, UBQLN2, PHKA1, CHM, LL0XNC01-250H12.3, SLC25A5, SLC25A5-AS1, LAMP2, C1GALT1C1, ABCD1, FLNA, FAM50A, SLC10A3, EIF1AY, TTTY10, ENSG00000228750, VAMP3, TMEM201, RNU1-1, AL137802.2,
ENSG00000285853, PINK1, MIR6084, FAM76A, AL020997.5, EYA3, DNAJC8, AL354919.2, TXLNA, AL109945.1, RBBP4, TSLIG1, SYNC, ZSCAN20, AGO3, CDCA8, MANEAL, YRDC, C1orf122, RNA5SP44, ZMPSTE24, ENSG00000259943, ZFP69B-DT, CTPS1, YBX1,
ENSG00000285728, ERMAP, EBNA1BP2, CFAP57, MIR6733, RNU5F-1, GPBP1L1, PDZK1IP1, EPS15, KTI12, TUT4, TCEANC2, AC093424.1, JAK1, CRYZ, USP33, PTGFR, ADGRL2, C1orf52, CCN1, LMO4, ZNF326, ENSG00000228175, MTF2, TRMT13,
SASS6, VAV3, AL356488.2, SCARNA2, CTTNBP2NL, LRIG2-DT, ATP1A1-AS1, CD58, LOC124904631, CHD1L, TARS2, ENSG00000203804, ENSG00000289457, LOC107985203, PIP5K1A, RFX5, RFX5-AS1, S100A6, LOC101928059, AL590666.1, NTRK1, USF1, ENSG00000289121, UFC1, AL592295.4,
DUSP12, ENSG00000285622, Z97198.1, PRDX6-AS1, KLHL20, C1orf220, ENSG00000289432, ENSG00000289099, CDC73, FLVCR1, FLVCR1-DT, SMYD2, ACBD3, JMJD4, ARF1, GALNT2, ENSG00000229291, ZNF670-ZNF695, ZNF670, IDI1, RPP38, RPP38-DT, AL358780.1, MSRB2, ENSG00000286924,
ANKRD26, WAC, ENSG00000254635, ZNF33A, ZNF485, CAP1P2, RASSF4, TMEM72-AS1, BMS1P1, HMGB1P50, CSTF2T, CTNNA3, SUPV3L1, ANXA7, POFUT4, ENSG00000279689, CHCHD1, ENSG00000288823, POLR3A, WAPL, WAPL-DT, ACTA2, PAWRP1, SORBS1, ALDH18A1,
MMS19, R3HCC1L, HPS6, PDCD11, ATP5MK, SFXN4, INPP5F, PLEKHA1, RPL5P28, PTDSS2, AC107884.2, COX6CP5, SWAP70, PARVA, BTBD10, NAV2, ENSG00000270607, ARL14EP, ARL14EP-DT, ELP4, IMMP1L, HIPK3, MDK, ATG13, HARBI1,
MADD, AC090559.2, CLP1, MIR1908, LINC02733, HNRNPUL2, HNRNPUL2-BSCL2, ZBTB3, PLAAT3, OTUB1, STIP1, ENSG00000289486, CATSPERZ, PRDX5, SART1, KLC2, LOC124902694, B4GAT1, B4GAT1-DT, RBM4B, CDK2AP2, ENSG00000289343, LINC02747, SHANK2, ARHGEF17,
LIPT2-AS1, CCDC83, ENSG00000279742, FUT4, ALG9, CRYAB, USP28, TMEM218, NINJ2-AS1, ERC1, CACNA2D4, AC005865.2, ENSG00000291189, CD9, SCNN1A, LTBR, VAMP1, NCAPD2, MRPL51, C1R, TM7SF3, AC010198.1, YAF2, ZCRB1, ASB8,
DDX23, DDN, DDN-AS1, AQP5-AS1, BLOC1S1, ENSG00000258311, PYM1, TIMELESS, SHMT2, AC137834.2, PIP4K2C, PPM1H, LNCOG, TDG, ENSG00000288744, AC087893.2, FAM222A, PPP1CC, SH2B3, NAA25, TAOK3, RAB35, RAB35-AS1, ENSG00000286493, ORAI1,
ZCCHC8, AC127002.2, ENSG00000256128, AC079949.1, AC079949.2, AC079949.5, SKA3, MRPL57, N4BP2L2, UFM1, MRPS31, ESD, CAB39L, SETDB2, CKAP2, CKAP2-DT, TDRD3, COMMD6, UCHL3, ENSG00000225579, NDFIP2, NDFIP2-AS1, TGDS, DOCK9, MRPL52,
RNF212B, NGDN, NFATC4, HECTD1, EGLN3, MIA2-AS1, DORIP1, ENSG00000258633, STYX, VTI1B, SUSD6, ADAM21, SYNJ2BP, SYNJ2BP-COX16, ZFYVE1, COQ6, FAM161B, ZC2HC1C, ENSG00000289340, LINC01629, AL135818.1, ATXN3, LGMN, GON7, ENSG00000258982,
SLC25A29, ENSG00000289862, CKB, BTBD6, NIPA1, ENSG00000214265, SNURF, ARHGAP11B-DT, ARHGAP11B, KLF13, MEIS2, SRP14, SRP14-DT, INO80, OIP5, NUSAP1, LOC105370791, AC068724.1, GTF2A2, AC103740.2, LACTB, RPS27L, SMAD3-AS1, ENSG00000245750, PARP6,
STOML1, SCAMP2, ENSG00000260235, ENSG00000270919, MIR5572, SAXO2, MFGE8, RNU7-195P, POLG, POLG-DT, SEMA4B, NGRN, VPS33B, VPS33B-DT, ENSG00000284946, FAM174B, LRRC28, LRRK1, ALDH1A3-AS1, SNRPA1, SNRPA1-DT, CLCN7, MLST8, PDPK1, ENSG00000289222,
IL32, LINC00921, ENSG00000290183, AC025283.2, NAA60, CCP110, AC005632.6, METTL9, TNRC6A, IL21R, SGF29, AC020765.2, KCTD13, ENSG00000247735, SMG1P5, VKORC1, ENSG00000255439, DNAJA2, DNAJA2-DT, RBL2, AC092140.1, CIAPIN1, COQ9, ENSG00000288753, SETD6,
ENSG00000289004, CMTM3, ENSG00000280163, AC027682.3, AC020978.6, ENSG00000279621, TANGO6, NQO1, NQO1-DT, DHODH, PMFBP1, ZFHX3, ZNRF1, TMEM231, TAF1C, DBNDD1, MYO1C, SLC43A2, MNT, CTNS, SHPK, ENSG00000262304, PELP1, PELP1-DT, AC004771.4,
MIR6865, KIF1C, INCA1, PITPNM3, ELP5, CTDNEP1, ENSG00000224647, ENSG00000260328, RAI1, TVP23B, SPECC1-DT, PYY2, LOC101927018, MYO18A, ENSG00000290928, COPRS, UTP6, ENSG00000289211, ENSG00000267321, CDK12, STARD3, MIEN1, ENSG00000265799, KRTAP2-3, KRT16,
DNAJC7, HDAC5, HROB, MIR6782, ENSG00000263293, NFE2L1-DT, NOG, SRSF1, ENSG00000266086, ENSG00000279069, SUPT4H1, ENSG00000285897, RNU1-108P, TRIM37, LOC124904039, VMP1, PTRH2, TUBD1, AMZ2P1, NUP85, MRPS7, GGA3, TMEM94, ITGB4, CYGB,
AC015802.5, LOC400622, TNRC6C, LOC105371956, GAPLINC, CHMP1B, CEP192, ENSG00000266969, CABLES1, CABYR, CDH2, ELP2, SLC39A6, ENSG00000288917, COSMOC, KATNAL2, RPL17-C18orf32, RPL17, LOC105372126, ENSG00000267597, AC090360.1, POLRMT, RNF126, AC004156.1, ENSG00000267530,
LOC101928450, PLK5, AC027307.1, ZNF554, KHSRP, ZNF557, MBD3L3, SNAPC2, ZNF561, FBXL12, EIF3G, MIR4748, LDLR, ENSG00000196826, ZNF564, WDR83OS, ENSG00000269590, LOC124904642, LOC124904643, AKAP8L, MVB12A, AC010319.3, AC005759.1, ZNF254, PROSER3,
ZNF875, HNRNPL, HNRNPUL1, DMAC2, ZNF574, ENSG00000289115, PVR, PNMA8C, LOC124904731, KCNC3, ZNF766, ZNF83, TSEN34, UBE2S, ZNF304, AC005261.2, ZBTB45, ID2, TAF1B, SPAST, HNRNPLL, MAP4K3, CAMKMT, ENSG00000288932, ENSG00000226756,
VTRNA2-2P, ENSG00000214533, GFPT1, C2orf42, ADD2, RAB11FIP5, AC010913.1, MTHFD2, RTKN, INO80B, INO80B-WBP1, TGOLN2, ENSG00000290110, RNU2-63P, LOC105374852, KANSL3, COX5B, ANAPC1, IL1A, INSIG2, LIMS2, AC012306.2, SAP130, PTPN18, ZRANB3
